GO term: cytochrome-c oxidase activity
Species: Schizosaccharomyces pombe
Database: Gene Ontology annotations
Description: Catalysis of the reaction: 4 Fe(II)-[cytochrome c] + O2 + 8 H+(in) = 4 Fe(III)-[cytochrome c] + 2 H2O + 4 H+(out).
Identifier: GO:0004129
Synonyms: cytochrome c oxidase activity
Parent terms: is a electron transfer activity; is a proton transmembrane transporter activity; is a oxidoreduction-driven active transmembrane transporter activity; is a oxidoreductase activity, acting on a heme group of donors; is a active monoatomic ion transmembrane transporter activity
Aspect: molecular function
Evidence codes: IBA biological aspect of ancestor; IDA direct assay; IEA electronic annotation; IMP mutant phenotype; ISS sequence or structural similarity; NAS non-traceable author statement

Genes annotated directly (11):
- cox1 (cytochrome oxidase subunit 1): contributes to, IDA (part of mitochondrial electron transport, cytochrome c to oxygen) PMID:36797353; IBA | enables, IEA; ISS
- cox12 (cytochrome c oxidase subunit VIb): contributes to, IDA (part of mitochondrial electron transport, cytochrome c to oxygen) PMID:36797353; IBA
- cox13 (cytochrome c oxidase subunit VIa): contributes to, IDA (part of mitochondrial electron transport, cytochrome c to oxygen) PMID:36797353
- cox2 (cytochrome oxidase subunit 2): contributes to, IDA (part of mitochondrial electron transport, cytochrome c to oxygen) PMID:36797353; IBA | enables, IMP (part of mitochondrial electron transport, cytochrome c to oxygen) PMID:24177952; IEA; ISS
- cox3 (cytochrome oxidase subunit 3): contributes to, IDA (part of mitochondrial electron transport, cytochrome c to oxygen) PMID:36797353; IBA | enables, IMP (part of mitochondrial electron transport, cytochrome c to oxygen) PMID:24177952; IEA; ISS
- cox4 (cytochrome c oxidase subunit IV): contributes to, IDA (part of mitochondrial electron transport, cytochrome c to oxygen) PMID:36797353
- cox5 (cytochrome c oxidase subunit V): contributes to, IDA (part of mitochondrial electron transport, cytochrome c to oxygen) PMID:36797353
- cox6 (cytochrome c oxidase subunit VI): contributes to, IDA (part of mitochondrial electron transport, cytochrome c to oxygen) PMID:36797353
- cox7 (cytochrome c oxidase subunit VII Cox7): contributes to, IDA (part of mitochondrial electron transport, cytochrome c to oxygen) PMID:36797353
- cox8 (cytochrome c oxidase subunit VIII): contributes to, IDA (part of mitochondrial electron transport, cytochrome c to oxygen) PMID:36797353
- cox9 (cytochrome c oxidase subunit VIIa): contributes to, IDA (part of mitochondrial electron transport, cytochrome c to oxygen) PMID:36797353; IBA

Complexes and other annotated entities (1):
- Mitochondrial respiratory chain complex IV: enables, NAS PMID:37939086
